chronic pancreatitis
Rattus norvegicus, Rat Genome Database disease ontology annotations

A pancreatitis that is characterized by long-term inflamation of the pancreas.

Identifier: DOID:0051065
Parent terms: is a pancreatitis
Child terms with annotated genes: autoimmune pancreatitis (2); Tropical Calcific Pancreatitis (1); Calcific Pancreatitis (2); Chronic Experimental Pancreatitis (8); Hereditary Pancreatitis (8)
Evidence codes: IDA direct assay; IEP expression pattern; ISO sequence orthology

Genes annotated directly (26):
- Ager (advanced glycosylation end product-specific receptor): ISO PMID:31870801
- Apoa4 (apolipoprotein A4): ISO PMID:11555832
- Bad (BCL2-associated agonist of cell death): severity, IEP PMID:22549003
- Bmi1 (BMI1 proto-oncogene, polycomb ring finger): ISO PMID:19585519
- Ca1 (carbonic anhydrase 1): ISO PMID:12806141
- Ca2 (carbonic anhydrase 2): ISO PMID:12806141
- Cel (carboxyl ester lipase): ISO from CTD PMID:25774637
- Cftr (CF transmembrane conductance regulator): ISO from CTD PMID:18206817; ISO PMID:22427236; ISO from ClinVar PMID:25741868
- Col1a1 (collagen type I alpha 1 chain): treatment, IDA PMID:21926544
- Cpa1 (carboxypeptidase A1): ISO from CTD PMID:23955596
- Ctrc (chymotrypsin C): ISO from CTD PMID:18059268; ISO from ClinVar PMID:18172691 | susceptibility, ISO PMID:22427236
- Cygb (cytoglobin): IEP PMID:14647402
- Dll1 (delta like canonical Notch ligand 1): ISO PMID:17114010
- Dmd (dystrophin): ISO from ClinVar PMID:16770791
- Ifng (interferon gamma): disease progression, IEP PMID:11345142
- Jag1 (jagged canonical Notch ligand 1): ISO PMID:17114010
- Ngf (nerve growth factor): IEP PMID:16098667
- Ngfr (nerve growth factor receptor): ISO PMID:12741461
- Polr3a (RNA polymerase III subunit A): ISO from ClinVar PMID:25741868
- Prss1 (serine protease 1): ISO from CTD PMID:16699518
- Prss2 (protease, serine, 2): ISO from CTD PMID:18206817; ISO PMID:22427236
- Pthlh (parathyroid hormone-like hormone): ISO from CTD PMID:25035110
- Reg1a (regenerating family member 1 alpha): IEP PMID:12764608
- Reg3b (regenerating family member 3 beta): IEP PMID:12764608 | treatment, IDA PMID:10505754
- Rnf2 (ring finger protein 2): ISO PMID:19585519
- Spink1 (serine peptidase inhibitor, Kazal type 1): ISO from ClinVar PMID:10691414; ISO PMID:10835640; ISO from CTD PMID:18206817; 1 more

Further genes annotated to more specific terms (10):
Bmp15 Cbs Gli1 Il1b Nqo1 Ptch1 RT1-Bb Sar1b Smo Tgfb1
